Organism: Homo sapiens
Source: Enrichr library Virus-Host PPI P-HIPSTer 2020
Set type: human proteins that interact, or are predicted to interact, with a virus or viral protein
Resource: http://phipster.org/

Genes (72):
- STX10 (syntaxin 10)
- MT-ATP6 (mitochondrially encoded ATP synthase 6)
- HSPA5 (heat shock protein family A (Hsp70) member 5)
- ADRB2 (adrenoceptor beta 2)
- VCAM1 (vascular cell adhesion molecule 1)
- NPFFR2 (neuropeptide FF receptor 2)
- ADRB1 (adrenoceptor beta 1)
- MSN (moesin)
- H2BC4 (H2B clustered histone 4)
- STAT1 (signal transducer and activator of transcription 1)
- PIK3R1 (phosphoinositide-3-kinase regulatory subunit 1)
- STX1B (syntaxin 1B)
- PIK3CA (phosphatidylinositol-4,5-bisphosphate 3-kinase catalytic subunit alpha)
- EP300 (EP300 lysine acetyltransferase)
- SDHB (succinate dehydrogenase complex iron sulfur subunit B)
- CLTC (clathrin heavy chain)
- GABRB1 (gamma-aminobutyric acid type A receptor subunit beta1)
- MTSS2 (MTSS I-BAR domain containing 2)
- YWHAZ (tyrosine 3-monooxygenase/tryptophan 5-monooxygenase activation protein zeta)
- H2BC21 (H2B clustered histone 21)
- CTR9 (CTR9 component of Paf1/RNA polymerase II complex)
- HSPA8 (heat shock protein family A (Hsp70) member 8)
- NPM1 (nucleophosmin 1)
- YWHAQ (tyrosine 3-monooxygenase/tryptophan 5-monooxygenase activation protein theta)
- UQCR10 (ubiquinol-cytochrome c reductase, complex III subunit X)
- ARHGEF4 (Rho guanine nucleotide exchange factor 4)
- WASF1 (WASP family member 1)
- CTNNB1 (catenin beta 1)
- OR52I1 (olfactory receptor family 52 subfamily I member 1)
- OR4E1 (olfactory receptor family 4 subfamily E member 1)
- GABRB3 (gamma-aminobutyric acid type A receptor subunit beta3)
- BRCA1 (BRCA1 DNA repair associated)
- ESR1 (estrogen receptor 1)
- OR5A1 (olfactory receptor family 5 subfamily A member 1)
- ELAVL1 (ELAV like RNA binding protein 1)
- CUL1 (cullin 1)
- SUMO2 (small ubiquitin like modifier 2)
- RAD23B (RAD23 nucleotide excision repair protein B)
- ISG15 (ISG15 ubiquitin like modifier)
- PIK3CD (phosphatidylinositol-4,5-bisphosphate 3-kinase catalytic subunit delta)
- GAS7 (growth arrest specific 7)
- UBC (ubiquitin C)
- CASK (calcium/calmodulin dependent serine protein kinase)
- SQSTM1 (sequestosome 1)
- PIK3CB (phosphatidylinositol-4,5-bisphosphate 3-kinase catalytic subunit beta)
- HSPA4 (heat shock protein family A (Hsp70) member 4)
- ABL1 (ABL proto-oncogene 1, non-receptor tyrosine kinase)
- MTSS1 (MTSS I-BAR domain containing 1)
- VARS1 (valyl-tRNA synthetase 1)
- APP (amyloid beta precursor protein)
- STX1A (syntaxin 1A)
- YWHAE (tyrosine 3-monooxygenase/tryptophan 5-monooxygenase activation protein epsilon)
- CD8A (CD8 subunit alpha)
- ARHGEF38 (Rho guanine nucleotide exchange factor 38)
- EZR (ezrin)
- IGSF8 (immunoglobulin superfamily member 8)
- FN1 (fibronectin 1)
- BAG3 (BAG cochaperone 3)
- PSMD1 (proteasome 26S subunit, non-ATPase 1)
- AHCY (adenosylhomocysteinase)
- DRD5 (dopamine receptor D5)
- OR51V1 (olfactory receptor family 51 subfamily V member 1)
- UBD (ubiquitin like modifier D)
- GRB2 (growth factor receptor bound protein 2)
- MARVELD2 (MARVEL domain containing 2)
- SRC (SRC proto-oncogene, non-receptor tyrosine kinase)
- EPHA6 (EPH receptor A6)
- CUL3 (cullin 3)
- CDK2 (cyclin dependent kinase 2)
- ADRB3 (adrenoceptor beta 3)
- STAT3 (signal transducer and activator of transcription 3)
- AKAP6 (A-kinase anchoring protein 6)

Gene list: Human betaherpesvirus 6B G-protein coupled receptor (gene: U12)
